detection of fungus
Sus scrofa, Gene Ontology annotations

The series of events in which a stimulus from a fungus is received and converted into a molecular signal.

Identifier: GO:0016046
Synonyms: detection of fungi
Parent terms: is a response to fungus; is a detection of other organism
Aspect: biological process
Evidence codes: IEA electronic annotation

Genes annotated directly (1):
- CLEC7A (C-type lectin domain containing 7A): involved in, IEA
